Transcription factor: GFI1 (growth factor independent 1 transcriptional repressor)
Species: Homo sapiens
Database: ChEA3, Enrichr query co-occurrence library
Content: the 300 genes that most often appear with the factor in gene lists submitted for enrichment analysis

Co-occurring genes (299):
AURKB, EGR1, FOS, PLPPR3, CXCR4, IRF8, CCL5, BHLHE40, MYB, PRDM1, GATA3, EOMES, RUNX3, CST7, LEF1, JUN, EGR2, IRF1, CXCL10, CDKN1A, TENT5C, SOCS3, HOOK2, TRAF3, ATF3,
CD2, NCOA3, RGS1, RUNX1, ETS1, IRF4, GBP2, STAT4, TINAGL1, CD69, NR4A2, KLF4, MYC, DUSP6, LGALS13, DUSP2, NKG7, SLAMF7, LCK, LRIG1, DDIT4, GBP5, TBX21, CCR7, IKZF1,
PTP4A3, CCND2, TNFAIP3, SELL, IL7R, PTGS2, GZMA, VIM, ITGB2, NFIL3, TNFRSF1B, STAT1, RGS18, BCL11A, MELTF, CD38, GBP4, BCL6, GATA2, BCL11B, SATB1, PXDN, CD8A, CELSR1, E2F2,
HOOK1, CORO1A, HHAT, PTGER4, LAPTM5, PTPRC, ITGA4, DLEC1, FLI1, HECA, CCL4, SOCS1, ITGAL, CD48, IRF7, FOSB, CD83, RASGRP1, CD44, ID2, CYP1B1, BTG2, RUNX2, SMIM29, KLF6,
PTPN22, CPA4, SRGN, RSAD2, IFIT3, RGS2, IL10RA, CD247, ICAM1, FGR, IL1B, GZMB, ADRB2, TNF, TOX4, IL2RB, FYB1, ARL4C, BATF, EGR3, ITM2C, KLF2, DUSP5, SAMSN1, LTB,
MCOLN2, LONP1, EFNA2, TRAF1, PLEK, IL21R, GDF15, SGK1, TNFSF10, HLX, S100A9, CD3D, CD96, FASLG, IL2RA, NR4A3, ISG20, GADD45B, IER3, BCL3, BCL2, MRTFA, VSIG2, PDE4B, NCF4,
PRF1, CCL2, DUSP12, DHX15, TOX, RRM2, KIT, DUSP4, THBS1, CEBPB, SOCS2, IFIT2, JUNB, SLC7A5, SEPSECS, PPARG, MKI67, MMP9, S100A8, CD6, FOSL2, AHNAK, LMO2, CD53, RORA,
XBP1P1, CD74, NFATC2, F2R, NFATC1, SERPINB8, CDC20, IL12RB1, VCAN, PPP1R16B, MAFB, ZAP70, ITGB7, CXXC1, LAG3, SORL1, CEBPD, SPI1, IFITM3, CYTIP, TAL1, NIBAN1, DPYSL2, IL12RB2, CDK6,
CD274, CMPK2, PSMB9, ALOX5AP, IL1RN, RCSD1, DPP4, CEBPA, FANCA, BATF3, TGFBR3, IFNG, MYO1G, ICOS, ITGAM, ANK1, IL15, ATP2A3, ID3, SMAD3, CD79B, NDRG1, HHEX, CD28, ZBTB16,
IKZF3, C3, BACH2, LGALS3, LGALSL, TENT5A, ISG15, UPP1, CD86, MARCKSL1, NR4A1, ZBP1, SEMA4A, HIVEP3, ANXA2, VCAM1, GCH1, PLA2G7, SLC2A1, PRKCQ, ZEB2, PHGDH, GADD45A, IRS2, TNFRSF9,
BIRC3, EMB, IL18R1, RGS16, IFITM1, ST8SIA4, GPR171, CSF1, MAF, TOP2A, PRKCH, ETS2, CBFA2T3, TXNIP, PAX5, SMAD7, GAS7, HOPX, CTSC, CCND1, NFE2, IL18RAP, CTLA4, TLR2, HOOK3,
ANXA1, ATP1B1, HCK, HIF1A, NFKB2, CA2, SLC7A11, NFIA, NFKBIA, MEF2C, AIM2, NFKBIZ, IRAG2, PLAUR, CD3E, POU2AF1, XK, ARID5B, INSM1, LPAR1, CSF3R, BIRC5, CIITA, RIPOR2
